Organism: Sus scrofa
Source: Gene Ontology annotations
Aspect: biological process
Evidence codes: IBA biological aspect of ancestor; IEA electronic annotation; ISS sequence or structural similarity

Genes annotated directly (5):
- CPT1A: involved in, IBA; IEA
- CPT1B: involved in, IBA; ISS
- CPT1C: involved in, IBA
- CPT2: involved in, IEA
- CROT: involved in, IEA

Further genes annotated to more specific terms (7):
ACADL ACADM ALDH9A1 BBOX1 CRAT SLC25A45 TMLHE

GO term: carnitine metabolic process
The chemical reactions and pathways involving carnitine (hydroxy-trimethyl aminobutyric acid), a compound that participates in the transfer of acyl groups across the inner mitochondrial membrane.
Identifier: GO:0009437
Synonyms: carnitine metabolism; vitamin Bt metabolic process; vitamin Bt metabolism
Parent terms: is a amino-acid betaine metabolic process
Child terms with annotated genes: carnitine metabolic process, CoA-linked (3); carnitine biosynthetic process (5)
